microRNA: gga-miR-7450-3p
Species: Gallus gallus
Database: miRDB v6.0
Method: targets predicted by MirTarget, scored from 50 to 100; a score above 80 is most likely real

Predicted targets, score 80 to 90 (3):
CFTR, EIF1AX, LRIG1

Predicted targets, score 90 to 100 (1):
- NSRP1 (nuclear speckle splicing regulatory protein 1)

Transcript models since retired from RefSeq, score 80 or more (1):
- XM_015302302
